Compound: CHEMBL448620
Species: Homo sapiens
Database: Probes & Drugs

Targets (10):
- CACNA1S (calcium voltage-gated channel subunit alpha1 S): biochemical pActivity 6.27
- ADRA1B (adrenoceptor alpha 1B): biochemical pActivity 6.7; cellular pActivity 6.57
- ADRA2B (adrenoceptor alpha 2B): biochemical pActivity 6.08; cellular pActivity 5.93
- ADRA1A (adrenoceptor alpha 1A): biochemical pActivity 9.46; cellular pActivity 8.89
- ADRA2A (adrenoceptor alpha 2A): biochemical pActivity 5.92; cellular pActivity 5.48
- ADRA1D (adrenoceptor alpha 1D): biochemical pActivity 6.27; cellular pActivity 5.98
- ADRA2C (adrenoceptor alpha 2C): biochemical pActivity 6.38; cellular pActivity 5.88
- RORC (RAR related orphan receptor C): biochemical pActivity 4.45
- CACNA1D (calcium voltage-gated channel subunit alpha1 D): biochemical pActivity 6.27
- CACNA1C (calcium voltage-gated channel subunit alpha1 C): biochemical pActivity 6.15
